TG(22:4(7Z,10Z,13Z,16Z)/20:5(5Z,8Z,11Z,14Z,17Z)/22:5(4Z,7Z,10Z,13Z,16Z))
Homo sapiens, Harmonizome dataset HMDB Metabolites of Enzymes

Link: http://www.hmdb.ca/metabolites/HMDB54875
Set type: metabolite
Association: protein-metabolite associations by manual literature curation
Measurement: association by literature curation

Genes (34):
- APOA1 (apolipoprotein A1)
- APOA4 (apolipoprotein A4)
- APOA5 (apolipoprotein A5)
- APOB (apolipoprotein B)
- APOC3 (apolipoprotein C3)
- APOE (apolipoprotein E)
- CD36 (CD36 molecule (CD36 blood group))
- CEL (carboxyl ester lipase)
- CES1 (carboxylesterase 1)
- CETP (cholesteryl ester transfer protein)
- CPT1A (carnitine palmitoyltransferase 1A)
- CPT1B (carnitine palmitoyltransferase 1B)
- CPT2 (carnitine palmitoyltransferase 2)
- DGAT1 (diacylglycerol O-acyltransferase 1)
- DGAT2 (diacylglycerol O-acyltransferase 2)
- LIPA (lipase A, lysosomal acid type)
- LIPC (lipase C, hepatic type)
- LIPE (lipase E, hormone sensitive type)
- LIPF (lipase F, gastric type)
- LIPG (lipase G, endothelial type)
- LPL (lipoprotein lipase)
- MGLL (monoglyceride lipase)
- MOGAT1 (monoacylglycerol O-acyltransferase 1)
- MOGAT2 (monoacylglycerol O-acyltransferase 2)
- MOGAT3 (monoacylglycerol O-acyltransferase 3)
- MTTP (microsomal triglyceride transfer protein)
- P4HB (prolyl 4-hydroxylase subunit beta)
- PLB1 (phospholipase B1)
- PNLIP (pancreatic lipase)
- PNLIPRP1 (pancreatic lipase related protein 1)
- PNLIPRP2 (pancreatic lipase related protein 2 (gene/pseudogene))
- PNPLA3 (patatin like domain 3, 1-acylglycerol-3-phosphate O-acyltransferase)
- PNPLA4 (patatin like domain 4, phospholipase and triacylglycerol lipase)
- SLC27A1 (solute carrier family 27 member 1)
